Organism: Homo sapiens
Source: Rat Genome Database Pathway Ontology annotations
Evidence codes: IMP mutant phenotype; ISO sequence orthology; TAS traceable author statement

Genes annotated directly (9):
- PRLHR (prolactin releasing hormone receptor): ISO PMID:15854142
- AGRP (agouti related neuropeptide): ISO PMID:15189116
- PRLH (prolactin releasing hormone): ISO PMID:15854142
- PCSK1 (proprotein convertase subtilisin/kexin type 1): TAS PMID:11874690; TAS PMID:15189116
- SDC1 (syndecan 1): ISO PMID:15189116
- POMC (proopiomelanocortin): TAS PMID:15189116
- CD40LG (CD40 ligand): ISO PMID:21817098
- LEPR (leptin receptor): IMP PMID:17229951
- MC4R (melanocortin 4 receptor): TAS PMID:15189116

Pathway: obesity pathway
Obesity, usually defined as 20% or more excess body weight, constitutes a major public health problem and an independent risk factor for a number of conditions such as hypertension and diabetes. Deregulation of energy homeostasis, of various metabolic and signaling pathways, genetic and environmental aspects, all can contribute to the development of an obese state.
Identifier: PW:0000540
Synonyms: obesity disease pathway
Parent terms: is a nutritional disorder pathway
